Organism: Danio rerio
Source: Gene Ontology annotations
Aspect: cellular component
Evidence codes: ISS sequence or structural similarity

Genes annotated directly (1):
- arih1 (ariadne ubiquitin-conjugating enzyme E2 binding protein homolog 1 (Drosophila)): located in, ISS

GO term: Lewy body
Cytoplasmic, spherical inclusion commonly found in damaged neurons, and composed of abnormally phosphorylated, neurofilament proteins aggregated with ubiquitin and alpha-synuclein.
Identifier: GO:0097413
Parent terms: is a inclusion body
